hsa-miR-548bc
Homo sapiens, DIANA-TarBase v9

Targets supported by HITS-CLIP (2):
- KLF6 (KLF transcription factor 6)
- SPTSSA (serine palmitoyltransferase small subunit A)
